Organism: Homo sapiens
Source: Harmonizome dataset Reactome Pathways 2014
Set type: pathway

Genes (57):
- PSMB4 (proteasome 20S subunit beta 4)
- PSMB2 (proteasome 20S subunit beta 2)
- PSMD13 (proteasome 26S subunit, non-ATPase 13)
- CDK2 (cyclin dependent kinase 2)
- PSMB7 (proteasome 20S subunit beta 7)
- PSMD10 (proteasome 26S subunit, non-ATPase 10)
- PSMD6 (proteasome 26S subunit, non-ATPase 6)
- PSMB5 (proteasome 20S subunit beta 5)
- CDKN1A (cyclin dependent kinase inhibitor 1A)
- PSMB8 (proteasome 20S subunit beta 8)
- PSMD5 (proteasome 26S subunit, non-ATPase 5)
- PSMC5 (proteasome 26S subunit, ATPase 5)
- PSMD1 (proteasome 26S subunit, non-ATPase 1)
- PSMA4 (proteasome 20S subunit alpha 4)
- PSMD8 (proteasome 26S subunit, non-ATPase 8)
- PSMD7 (proteasome 26S subunit, non-ATPase 7)
- PSMC2 (proteasome 26S subunit, ATPase 2)
- RPS27A (ribosomal protein S27a)
- PSMD2 (proteasome 26S subunit ubiquitin receptor, non-ATPase 2)
- TP53 (tumor protein p53)
- PSME4 (proteasome activator subunit 4)
- PSMB1 (proteasome 20S subunit beta 1)
- PSMB11 (proteasome subunit beta 11)
- PSMB6 (proteasome 20S subunit beta 6)
- COP1 (COP1 E3 ubiquitin ligase)
- CCNE1 (cyclin E1)
- PSMD11 (proteasome 26S subunit, non-ATPase 11)
- CDKN1B (cyclin dependent kinase inhibitor 1B)
- PSMD14 (proteasome 26S subunit, non-ATPase 14)
- PSMB10 (proteasome 20S subunit beta 10)
- UBA52 (ubiquitin A-52 residue ribosomal protein fusion product 1)
- PSME2 (proteasome activator subunit 2)
- PSMD4 (proteasome 26S subunit ubiquitin receptor, non-ATPase 4)
- PSME1 (proteasome activator subunit 1)
- PSMA5 (proteasome 20S subunit alpha 5)
- PSMC4 (proteasome 26S subunit, ATPase 4)
- UBC (ubiquitin C)
- PSMD3 (proteasome 26S subunit, non-ATPase 3)
- PSMF1 (proteasome inhibitor subunit 1)
- PSMC6 (proteasome 26S subunit, ATPase 6)
- UBB (ubiquitin B)
- PSMA8 (proteasome 20S subunit alpha 8)
- MDM2 (MDM2 proto-oncogene)
- PSMA2 (proteasome 20S subunit alpha 2)
- PSMB9 (proteasome 20S subunit beta 9)
- PSMA7 (proteasome 20S subunit alpha 7)
- PSME3 (proteasome activator subunit 3)
- PSMA3 (proteasome 20S subunit alpha 3)
- PSMD12 (proteasome 26S subunit, non-ATPase 12)
- CCNE2 (cyclin E2)
- PSMA6 (proteasome 20S subunit alpha 6)
- ATM (ATM serine/threonine kinase)
- PSMC1 (proteasome 26S subunit, ATPase 1)
- PSMC3 (proteasome 26S subunit, ATPase 3)
- PSMA1 (proteasome 20S subunit alpha 1)
- PSMB3 (proteasome 20S subunit beta 3)
- PSMD9 (proteasome 26S subunit, non-ATPase 9)

Gene list: p53-Dependent G1/S DNA damage checkpoint
Link: http://www.reactome.org/PathwayBrowser/#/R-HSA-69580
